# Dusp11

Organism: Mus musculus
Source: miEAA, miRTarBase mature

microRNAs (12):
- mmu-miR-1930-5p
- mmu-miR-223-3p
- mmu-miR-3069-5p
- mmu-miR-34a-5p
- mmu-miR-34b-5p
- mmu-miR-34c-5p
- mmu-miR-449a-5p
- mmu-miR-449b
- mmu-miR-449c-5p
- mmu-miR-504-5p
- mmu-miR-743a-3p
- mmu-miR-743b-3p
